# Nervous System Neoplasms

Organism: Homo sapiens
Source: miEAA, miRWalk Diseases mature

microRNAs (2):
hsa-miR-124-3p, hsa-miR-137-3p
